Relations of Homo sapiens EOGT in curated interaction databases, through Pathway Commons

EOGT interacts with A2M (IntAct/BioGRID) [PMID 28514442, 33961781]; APP (BioGRID) [PMID 21832049]; ASS1 (BioGRID) [PMID 31536960]; BAGE2 (BioGRID) [PMID 33961781]; C1orf54 (BioGRID) [PMID 33961781]; CCL3 (BioGRID) [PMID 33961781]; CCL3L1 (BioGRID) [PMID 33961781]; CCL3L3 (BioGRID) [PMID 33961781]; CFC1 (BioGRID) [PMID 33961781]; CRISP2 (BioGRID) [PMID 33961781]; CST9L (BioGRID) [PMID 33961781]; DEFB135 (BioGRID) [PMID 33961781]; DEFB136 (BioGRID) [PMID 33961781]; EYA4 (BioGRID) [PMID 27432908]; F9 (IntAct/BioGRID) [PMID 28514442, 33961781]; FAM209A (IntAct/BioGRID) [PMID 32296183]; FAM20C (BioGRID) [PMID 32149426]; FSTL4 (BioGRID) [PMID 33961781]; GGH (BioGRID) [PMID 33961781]; GIP (BioGRID) [PMID 33961781]; GPIHBP1 (BioGRID) [PMID 33961781]; H1-5 (IntAct/BioGRID) [PMID 30021884]; HNRNPL (BioGRID) [PMID 28611215]; IDS (BioGRID) [PMID 33961781]; IFI30 (IntAct/BioGRID) [PMID 26186194, 28514442, 33961781].
EOGT interacts with INSL5 (IntAct/BioGRID) [PMID 28514442, 33961781]; LGI1 (BioGRID) [PMID 33961781]; LLCFC1 (BioGRID) [PMID 33961781]; LRRK2 (IntAct) [PMID 24947832]; LY6G5C (BioGRID) [PMID 33961781]; LY86 (BioGRID) [PMID 33961781]; LYPD1 (IntAct/BioGRID) [PMID 28514442, 33961781]; LYZL1 (IntAct/BioGRID) [PMID 28514442, 33961781]; LYZL6 (BioGRID) [PMID 33961781]; MFAP5 (BioGRID) [PMID 33961781]; NCR3 (BioGRID) [PMID 33961781]; OS9 (BioGRID) [PMID 33961781]; PDGFRA (BioGRID) [PMID 33961781]; PI15 (BioGRID) [PMID 33961781]; PLA2G10 (IntAct/BioGRID) [PMID 28514442, 33961781]; PLAUR (IntAct/BioGRID) [PMID 26186194, 28514442, 33961781]; PRG2 (BioGRID) [PMID 33961781]; PRG3 (IntAct/BioGRID) [PMID 28514442, 33961781]; PSCA (BioGRID) [PMID 33961781]; PSG8 (IntAct/BioGRID) [PMID 28514442, 33961781]; PTPRK (IntAct/BioGRID) [PMID 26186194, 28514442, 33961781]; RACGAP1 (IntAct/BioGRID) [PMID 26496610]; RLN1 (BioGRID) [PMID 33961781]; SAMD9 (IntAct/BioGRID) [PMID 26496610]; SCGB1D1 (IntAct/BioGRID) [PMID 28514442, 33961781].
EOGT interacts with SCGB2A1 (BioGRID) [PMID 33961781]; SCGB2A2 (IntAct/BioGRID) [PMID 28514442, 33961781]; SDF2L1 (BioGRID) [PMID 33961781]; SFTPA2 (BioGRID) [PMID 33961781]; SLAMF7 (BioGRID) [PMID 25488668]; SLC13A4 (IntAct/BioGRID) [PMID 32296183]; SLC7A14 (IntAct/BioGRID) [PMID 32296183]; ST14 (BioGRID) [PMID 33961781]; TGOLN2 (BioGRID) [PMID 35696571]; TMEM106B (BioGRID) [PMID 33545068]; TMPRSS13 (BioGRID) [PMID 33961781]; TRAC (IntAct/BioGRID) [PMID 26186194, 28514442, 33961781].